Organism: Homo sapiens
Source: DSigDB
Evidence: ChEMBL activity

Targets (4):
- TP53 (tumor protein p53): Potency 1995.3 nM; Potency 2511.9 nM
- ALOX15 (arachidonate 15-lipoxygenase): Potency 15848.9 nM
- KDM4E (lysine demethylase 4E): Potency 28183.8 nM
- HPGD (15-hydroxyprostaglandin dehydrogenase): Potency 17782.8 nM

Compound: 6,7-dihydroxyflavone
